# glutaryl-CoA dehydrogenase activity

Organism: Mus musculus
Source: Gene Ontology annotations
Aspect: molecular function
Evidence codes: IBA biological aspect of ancestor; IEA electronic annotation; IMP mutant phenotype; ISO sequence orthology

Catalysis of the reaction: glutaryl-CoA + 2 H+ + oxidized [electron-transfer flavoprotein] = (2E)-butenoyl-CoA + CO2 + reduced [electron-transfer flavoprotein].

Genes annotated directly (1):
- Gcdh (glutaryl-Coenzyme A dehydrogenase): enables, IMP PMID:11854167; IMP (occurs in mitochondrial matrix) PMID:16573641; IEA; IBA; 1 more

Identifier: GO:0004361
Parent terms: is a acyl-CoA dehydrogenase activity
